# ribosome biogenesis

Organism: Candidozyma auris
Source: Gene Ontology annotations
Aspect: biological process
Evidence codes: IEA electronic annotation

A cellular process that results in the biosynthesis of constituent macromolecules, assembly, and arrangement of constituent parts of ribosome subunits; includes transport to the sites of protein synthesis.

Genes annotated directly: acts upstream of or within, IEA (26):
CJI97_003504 B9J08_005510 CJI97_000712 B9J08_003031 B9J08_004689 CJI97_005441 B9J08_001573 B9J08_001384 CJI97_001860 B9J08_000711 B9J08_003429 CJI97_001169 CJI97_002669 B9J08_005358 B9J08_002615 B9J08_003206 B9J08_005141 B9J08_004434 CJI97_001220 CJI97_001737 B9J08_001139 B9J08_005153 CJI97_003102 B9J08_000120 CJI97_000125
CJI97_001467

Further genes annotated to more specific terms (51):
- B9J08_001434
- B9J08_002952
- B9J08_000316
- B9J08_005488
- CJI97_000912
- CJI97_002326
- CJI97_001173
- B9J08_001377
- B9J08_002981
- B9J08_004979
- B9J08_005324
- B9J08_003906
- B9J08_004502
- B9J08_003288
- B9J08_004574
- B9J08_004566
- B9J08_004320
- B9J08_003494
- CJI97_004950
- B9J08_004966
- CJI97_002981
- B9J08_003124
- B9J08_003035
- CJI97_000475
- CJI97_002464
- CJI97_003052
- CJI97_003092
- CJI97_004651
- B9J08_000910
- B9J08_004014
- B9J08_002508
- B9J08_003687
- B9J08_002943
- B9J08_002135
- B9J08_003963
- B9J08_002002
- B9J08_001769
- CJI97_003714
- B9J08_005426
- B9J08_005015
- B9J08_003021
- B9J08_003927
- B9J08_001430
- CJI97_001416
- CJI97_005225
- B9J08_000998
- B9J08_000475
- CJI97_002053
- CJI97_005448
- B9J08_004311
- B9J08_004807

Identifier: GO:0042254
Synonyms: ribosome biogenesis and assembly
Parent terms: is a ribonucleoprotein complex biogenesis
Child terms with annotated genes: rRNA processing (41); ribosome assembly (4); ribosomal large subunit biogenesis (6); ribosomal small subunit biogenesis (11)
